Gene set: FAD-binding domain, ferredoxin reductase-type
Species: Saccharomyces cerevisiae
Database: YeastEnrichr library InterPro Domains 2019
Set type: genes whose proteins contain a domain or belong to a family

Genes (16):
NCP1, FRE7, CBR1, PGA3, TAH18, FRE4, FRE2, FRE3, FRE5, FRE1, MET10, MCR1, CYC2, AIM33, YHB1, FRE6
